GLI2 (GLI family zinc finger 2)
Homo sapiens, ChEA3 tissue library, hematopoietic

Content: genes co-expressed with the factor in samples of this tissue

Co-expressed genes (300):
SAPCD2P4, RP11-317F20.2, RP11-316K19.3, ZNF337, RP11-281J9.1, ATP6V1E2, SLC8B1, ERP27, MIX23P1, RP11-493L12.6, AC079807.1, RP11-760D2.4, AC004019.10, RP1-28C20.1, AC005017.2, GLUD1P2, RIPPLY2, KRT87P, ZDHHC20P2, ATRNL1, FARP1, TMEM273, RPSAP2, HTR3C, ENAH,
RBM22P5, RP11-5P22.1, NXT1P1, RP1-81D8.6, RP4-620E11.5, RP11-241F15.3, LLNLR-271C9.1, TNN, CTC-360J11.7, UTP3, AP000654.5, TRAV8-7, RP11-5K16.3, CICP5, MMP15, AC011233.2, RP4-545C24.5, TDRD12, RP11-447H19.4, VANGL2, RP11-757H14.2, REXO2, GRIP2, NMBR, DNAH12,
AC113404.1, SESN1, RP1-152L7.5, RP11-29B11.5, GDAP1L1, SCARF2, FGF10, AC023347.2, RP11-535E8.2, BUD31P2, CICP24, AGXT2, KRT8P17, CACNG4, RP11-56H7.2, DSEL, ABCC11, TLR3, IQCJ-SCHIP1, CYP26A1, FAM90A14, TSPAN33, TRBV23OR9-2, TMEM178A, OR5AR1,
MYO1B, TMIE, MAP1B, SMAD1, RP11-64K10.1, RP11-90P5.1, TENM3, MRGPRX3, CACNA1S, IGFBP2, AC007906.1, RPSAP52, RP11-496H1.1, BTN1A1, EIF4BP2, FAM217A, SLC4A10, ARL4D, OR2S2, TPM3P8, LAMA1, DLX2, AMOTL2, TEAD1, KDM7A,
PFN2, RP11-349A22.3, HSD17B4, PAICSP1, PRRT2, HLA-S, DOCK7, RP11-723O4.3, DAB2IP, FKBP10, FERMT2, ANTXR1, RP11-483E23.4, KRT18P41, GPX8, CTB-162E12.1, GREM1, CD276, CASP3P1, NARS2, RP11-364P2.2, ZNF91, RP11-143E21.1, SATL1, ZNF230,
HSPA2, MTTP, DMAC2L, RP11-90H3.1, RP11-1006G14.5, VAX2, IL36R, PDGFRB, HMGA1P7, NES, FTH1P14, TEX44, SNX7, EDNRA, AIF1L, TNC, SERPINH1, RGMB, CPEB1, TUBB3, COL5A2, GSX1, PTP4A1P1, CCR12P, FIBIN,
PPIP5K1, COL26A1, RP11-145A3.4, NAV2, NTM, CYTH3, ARGFXP1, ST8SIA3, MMP14, SIM1, TBC1D3B, APOBEC3AP1, CIDEC, FIP1L1, SLC5A12, RP1-20I3.3, ZNF440, CDC42BPB, SEC63, LRRC38, OR10G7, FSTL1, GPC3, TGFBR3, PITX2,
MRGPRD, DKK1, CCDC60, GTF3C3, TPM1, SEPTIN10, CCND1, ATP1B3P1, PAX2, RP5-934G17.6, MARK1, HSPB8, SPRY4, PCDHA12, CLMP, CAVIN1, KCTD3, PRSS23, SPDYE21, DKK3, DPYSL5, PGAP1, FAM20A, PRRX2, CCDC63,
FOXS1, GLI3, AC009500.2, LYPD1, BPY2, BPY2B, BPY2C, NQO1, ADGRG1, MYRF, PRDX1, MXRA7, COL5A1, GATA6, CORT, IKBIP, FSCN1, WLS, FBXL7, DRC5, IGKV1-13, COL4A5, ERICH6B, TBX3, AC003973.1,
PCOLCE, EMILIN1, NUAK1, KCNMA1, DOK4, CTD-3088G3.8, HOXC5, TRAM1L1, HOXD8, OLFM2, GJA1, RP11-274M17.1, CA12, COL13A1, NOS1, PCGF2, HOXC8, TWIST2, DIO3, KITLG, MACROH2A2, PARVA, SLIT2, ERVW-1, HAS2,
NPAP1P2, FOXD1, P3H4, KCNG1, HOXD3, FZD7, TBX2, RBFOX2, DLG5, RP11-618N24.1, FN1, SFRP1, ITGA11, COL11A1, TUBB2B, TSHZ3, BCAM, RBP1, TCAF1, CTB-147C22.3, FAM163A, FAM167A, SMIM43, HOXD4, MMP2,
ZNF502, CALD1, CNN3, RP11-356M17.1, GALNT8, TPBG, RP11-585F1.6, H3-3B, COL4A2, LOXL1, CRABP2, CCN1, VEGFC, SERPINE2, RND3, BMAL1, SOX9, AC104698.2, IGFBP5, NHERF2, LYPD6, COL4A1, LRRTM4, SMAD6, UCK1
